Klf4 (Kruppel-like transcription factor 4 (gut)) (part 6 of 8)
Mus musculus, UniBind robust binding sites

Method: ChIP-seq peaks with a well-placed motif match, within 1000 bases of a transcription start site; from most of the collection's experiments

Genes with a site, most supported first, continued:
Gm48017, Epdr1, Pgbd1, ENSMUSG00000085788, H2ac14-ps, ENSMUSG00000105238, H2bc14, H3c6, H2bc7, H2ac7, 4932702P03Rik, Agtr1a, A530084C06Rik, ENSMUSG00000087276, Wrnip1, Serpinb9, Bphl, Gm47460, Cap2, ENSMUSG00000114752, E030046B03Rik, Gm5790, Gm36346, Barx1, Rpl17-ps6,
Susd3, Shc3, Gm43262, 5330429C05Rik, Rgs14, Idnk, Gm48295, Golm1, 4930528D03Rik, Ptch1, Gm53045, Mrpl36, Gm47469, Erap1, Ankrd34b, Pde8b, ENSMUSG00000113631, Poc5, Gm29501, Gm807, Mccc2, Gm19108, Gm15290, Gm49496, Mier3,
Hcn1, Mrps30, ENSMUSG00000097411, Tmem267, 3110070M22Rik, Fam107a, Kcnk16, Cfap70, Kcnma1, 4930519K11Rik, Polr3a, ENSMUSG00000104183, Slmap, Wnt5a, Nek4, Vstm4, Gdf10, Gm49012, Gm49024, ENSMUSG00000115702, Slc35f4, Ttc5, Trav13-5, Prmt5, Homez,
Emc9, Rabggta, Gjb2, Gjb6, Mipep, Mipepos, Gata4, Sox7, Fzd3, Gm48433, Esco2, Ccdc25, Scara3, Adra1a, ENSMUSG00000114446, Xpo7, Lrrc63, Lcp1, 1700108F19Rik, Gm48954, ENSMUSG00000115762, Ednrb, Pou4f1, Trim52, Slitrk5,
Dct, Gm5089, Zic5, Selenop, Gm20957, Wdr70, Nipbl, ENSMUSG00000107344, Gm49268, Cmbl, Polr2k, Spag1, Ywhaz, Gm49282, Gm16136, ENSMUSG00000080408, ENSMUSG00000096567, ENSMUSG00000115525, Gm49438, Rspo2, Eif3h, Enpp2, Has2, Derl1, Gm7691,
Zfp572, Pvt1, ENSMUSG00000098998, Phf20l1, Peg13, Jrk, Gm17189, Gsdmd, Ccdc166, Mir3079, 1110038F14Rik, Ift27, Gm49694, Elfn2, Pdxp, Gm49471, Polr2f, 1700088E04Rik, Sgsm3, Gm49406, Septin3, Ndufa6, ENSMUSG00000098745, ENSMUSG00000115931, Scube1,
Mpped1, ENSMUSG00000116072, Pnpla3, Mir6392, Parvg, Shisal1, Wnt7b, AU022754, Pkdrej, ENSMUSG00000089680, ENSMUSG00000086424, ENSMUSG00000086602, Rabl2, Rpap3, ENSMUSG00000087397, Tmem106c, Ccdc184, Gm16537, Atg101, Tns2, Gm49473, Hoxc12, Mir148b, Alg1, ENSMUSG00000087982,
Gm1600, Scarf2, Dgcr2, Gm20518, Ess2, AA914427, 4930588K23Rik, Cdc45, Ufd1, Thpo, Gm22672, Fgf12, Gm26834, ENSMUSG00000097621, ENSMUSG00000116581, Gm46560, Meltf, Gm26769, Parp9, Dtx3l, Ildr1, Rabl3, Gtf2e1, Ccdc80, Gm15638,
Abi3bp, ENSMUSG00000089685, Htr1f, Mrpl39, Gm49708, Gm49709, Tmem50b, Gm49725, Gm49619, Sim2, B230307C23Rik, ENSMUSG00000097874, ENSMUSG00000101133, T, Lix1, Zfp160, Zfp51, Gm49691, Zfp820, Mmp25, Tnfrsf12a, 9530082P21Rik, Prss27, Tedc2, Haghl,
Wfikkn1, Gm50269, Gm50274, Kifc5b, Def6, Pnpla1, Pnpla1os, Glo1, Abcg1, Cbs, Hsf2bp, Brd4, Hnrnpm, H2-DMb2, ENSMUSG00000083522, Rnf5, Agpat1, C2, Sapcd1, Abhd16a, D17H6S53E, Gm20522, H2-Q2, H2-Q4, ENSMUSG00000079505,
Vars2, Dhx16, Gm20546, Gm4252, H2-M6-ps, Tnfrsf21, Tdrd6, Slc35b2, Gm35692, Mrps18a, Mir6976, Gm50461, Unc5cl, Lrfn2, Kif6, Tincr, Micos13, Rpl36, Gm47471, L3mbtl4, Akain1, ENSMUSG00000096988, ENSMUSG00000117053, Galnt14, Rasgrp3,
Tmem178, Thumpd2, Gm19696, Dync2li1, Gm49969, Abcg8, Prkce, Epas1, Gm15978, Mtpap, Zfp521, Rnf125, Zfp24, Celf4, Myo7b, Camk4, ENSMUSG00000097710, ENSMUSG00000117730, Gm50265, Gfra3, Sra1, Gm23205, Sh3rf2, ENSMUSG00000099024, Jakmip2,
Sncaip, Adamts19, ENSMUSG00000097324, Il17b, Piezo2, ENSMUSG00000117992, Mppe1, Elac1, Myo5b, Lipg, ENSMUSG00000090451, 4930592I03Rik, Gm50311, Gal, Ndufs8, Carns1, Ehbp1l1, ENSMUSG00000098865, Dpf2, Gm42067, Majin, Stip1, Macrod1, ENSMUSG00000096774, Gng3,
Fads1, ENSMUSG00000064032, Carnmt1, Entrep1, Prkg1, ENSMUSG00000118329, Lipa, Ifit1, Ifit1bl2, Slc16a12, Rpp30, Ankrd1, Fra10ac1, Tll2, Golga7b, Mir3085, ENSMUSG00000092250, Lbx1, Fgf8, Pdcd11, Atp5mk, Sorcs1, Gm50402, Gpam, ENSMUSG00000118099,
Spmip5, Slc18a2, Gm29261, Bend7, Celf2, Gata3, Gm13261, Gm37975, Gm37881, Mindy3, Ptf1a, Gm38287, Tprn, Kcnt1, Tmem250, AA645442, Pierce1, Ier5l, 9330198N18Rik, Hmcn2, ENSMUSG00000085463, ENSMUSG00000089596, Rabepk, Phf19, Lhx6,
Or1j9-ps1, ENSMUSG00000087164, Gm13481, Nmi, Pkp4, Ccdc148, Cd302, Bbs5, Sp5, Gad1, ENSMUSG00000086546, Hoxd11, Neurod1, Frzb, Slc43a3, Kbtbd4, Ndufs3, F2, Hsd17b12, Api5, Slc1a2, Apip, Pdhx, Caprin1, Lmo2,
D430041D05Rik, Wt1, Wt1os, ENSMUSG00000105450, Gm22813, Dph6, Gm13972, Thbs1, Bub1b, Gm14207, Gm25857, Capn3, Mapda, Lcmt2, Ppip5k1, Shf, ENSMUSG00000081219, Gatm, Myef2, Ap4e1, Adra2b, Ckap2l, Gm14023, Tgm3, Mavs,
Gm39938, Slc23a2, Gm14051, ENSMUSG00000081662, Shld1, Ankef1, Jag1, ENSMUSG00000085504, Ism1, Snrpb2, ENSMUSG00000081013, Cdk5rap1, Mir499, Vstm2l, Ppp1r16b, Top1, Ccn5, Matn4, Cd40, ENSMUSG00000085914, Gm14250, Tshz2, Cass4, ENSMUSG00000081344, Gnasas1,
ENSMUSG00000098342, ENSMUSG00000098535, Nelfcd, Zfp971, Birc7, Chrna4, Srms, Sox18, Pcmtd2, Impa1, Gm37136, Egfem1, Mecom, Pex5l, Gm6639, ENSMUSG00000083388, Exosc9, ENSMUSG00000054779, Intu, ENSMUSG00000105258, ENSMUSG00000105297, Mgarp, 5031434O11Rik, Maml3, C130075A20Rik,
Sertm1, Sptssb, Map9, Plrg1, Tmem154, Mrpl24, ENSMUSG00000096792, Pmf1, Lenep, Npr1, S100a14, S100a16, Sprr1a, S100a10, Psmb4, Pi4kb, Tmod4, Gm43554, Nudt17, Pdzk1, Cd160, Gm42679, Syt6, ENSMUSG00000089999, Slc6a17,
Alx3, Gstm7, Gstm2, Gm43438, Henmt1, ENSMUSG00000051638, Vav3, Ugt8a, ENSMUSG00000086679, Gm16958, Gm43697, Aimp1, Tbck, H2az1, Unc5c, ENSMUSG00000089737, ENSMUSG00000106367, Clca3a1, Ccn1, ENSMUSG00000097183, Miga1, Ak5, Depdc1a, Lyn, Cfap418,
ENSMUSG00000106355, Gm37985, Pnisr, Pou3f2, Lingo2, ENSMUSG00000087142, Exosc3, ENSMUSG00000087383, Plppr1, Grin3a, Gm23745, Tnfsf15, Frmd3, Ptprd, Gm11414, Adamtsl1, ENSMUSG00000052767, Jun, Cyp2j9, ENSMUSG00000085710, Nfia, Ube2uos, Gm53010, Tut4, Foxe3,
Cyp4x1, Cyp4x1os, Cyp4b1, Ccdc163, Mmachc, ENSMUSG00000086417, Zswim5, Dmap1, 9530034E10Rik, ENSMUSG00000086443, Maneal, Epha10, Tfap2e, Gjb4, Gm12979, Ccdc28b, Pum1, Oprd1, Dnajc8, Fgr, Cd164l2, Dhdds, Trim63, ENSMUSG00000085002, Ncmap,
Il22ra1, Fuca1, Hmgcl, Tex46, Gm12986, Gm22180, ENSMUSG00000089199, Ddost, AB041806, Pla2g2c, Ubxn10, ENSMUSG00000083238, ENSMUSG00000083404, Gm21969, ENSMUSG00000087646, Padi4, Padi2, Lrrc38, Clstn1, Dnajc11, Rnf207, ENSMUSG00000090057, Ajap1, Prdm16, Ttc34,
Tnfrsf14, Mxra8, Mxra8os, Cdk6, Gm43219, Elapor2, Gm15734, Magi2, Fam185a, Ccdc146, Slc26a5, Wdr86, ENSMUSG00000088842, 9530036O11Rik, Gm4961, Slc30a3, Ift172, Gm43852, Zfyve28, Cfap99, Htra3, Jakmip1, Stk32b, Msx1, Med28,
Fam184b, 9630001P10Rik, Sepsecs, Gm42640, Gm42565, Gm42564, Rbm47, 1700126H18Rik, Spata18, ENSMUSG00000007457, Gm28434, Utp3, Sowahb, ENSMUSG00000084878, Hfm1, Gm22557, Ephx4, Gm42902, Gfi1, ENSMUSG00000090030, ENSMUSG00000072769, Crlf2, Ankle2, ENSMUSG00000104970, Ddx51,
Noc4l, Crybb1, Srrd, Hps4, Asphd2, Gm42789, Gm13839, Rfc5, ENSMUSG00000086075, Dtx1, Acad10, Brap, ENSMUSG00000104830, Gm37415, ENSMUSG00000105271, Adgrd1, Gtf2i, Mettl27, 9030607J07Rik, Cldn4, Gm43091, Cux1, 4933404O12Rik, Spacdr, Lamtor4,
Prkar1b, Cyp2w1, Iqce, Tnrc18, Daglb, Wasf3, Mtif3, Fry, Calcr, Nxph1, Cadps2, Gpr37, ENSMUSG00000104796, 2210408F21Rik, Gm13844, Exoc4, Dgki, ENSMUSG00000107035, Zfp398, Npy, ENSMUSG00000085412, Hoxa10, Hoxa11, ENSMUSG00000098683, Mindy4,
Snca, Kcmf1, Gm43900, Eva1a, Gm44287, Vax2, Spr-ps1, Egr4, Add2, Gm44089, Kbtbd12, Podxl2, Wnt7a, ENSMUSG00000108804, Grip2, Ccdc174, Gm44712, Adamts9, Gm43067, Gm44442, Setmar, Lmcd1, Oxtr, Tsen2, Mbd4,
Ift122, Cxcl12, Atp6v1e1, Gm10420, Slc2a3, ENSMUSG00000107552, ENSMUSG00000065765, Cracr2a, Gm15987, ENSMUSG00000098359, Gm17089, ENSMUSG00000108196, Ddx47, Gm34391, Gm6728, Ptpro, ENSMUSG00000107572, St8sia1, ENSMUSG00000107839, Gm26666, Mrps35, Gm6727, Gm15873, Rpl28, Sbk2,
ENSMUSG00000109549, Zfp110, Gm29638, Gm45508, Ap2s1, ENSMUSG00000108807, Pglyrp1, ENSMUSG00000074355, Dmpk, Gipr, Zfp296, Zfp112, Lypd3, Dmrtc2, Lypd4, Cyp2t4, Gm20479, Acp7, Capn12, Spred3, Zfp146, Gm5113, Gm26810, Gm44600, Aplp1,
2200002J24Rik, Gm44662, Gm17077, Gm10640, ENSMUSG00000104113, Slc7a9, Klk14, Myh14, Prr12, Rcn3, Gm45669, Gfy, Kash5, Tulp2, Saal1, Nell1, 1810008I18Rik, Lrrc28, Mctp2, Gm45203, Furin, Alpk3, Tm6sf1, Tmc3, Me3,
Tenm4, Alg8, Emsy, ENSMUSG00000109149, Gm26705, Gm18959, Phox2a, Or51d1, ENSMUSG00000086414, Dchs1, Or6i1-ps1, ENSMUSG00000057215, 1600010M07Rik, B430319F04Rik, ENSMUSG00000109808, A730082K24Rik, Gm45020, 1110004F10Rik, ENSMUSG00000087621, Hs3st2, Ndufab1, Gm44746, Hs3st4, Gm27040, Ypel3,
ENSMUSG00000055323, Fimp1, Spn, Zfp747l1, Phkg2, Gm28198, Fbxl19, Zfp646, Prss8, Gm44892, Dpysl4, Nkx6-2, Zfp941, Nlrp6, Gm16982, Ifitm10, Tnfrsf23, Ano1, Prr36, Myo16, Col4a1, Col4a2, ENSMUSG00000086770, Cdc16, Ikbkb,
Htra4, Plpp5, Ash2l, Pomk, Ubxn8, B930018H19Rik, Rwdd4a, Trappc11, Cldn22, 1190028D05Rik, Tma16, Ints10, Lzts1, Crlf1, Iqcn, Rpl18a, Babam1, Ushbp1, Plvap, Hsh2d, Isx, Prmt9, Slc10a7, Rbmxl1, Hhip,
Inpp4b, Ucp1, Ndufb7, Tecr, Mri1, Tox3, Irx5, Slc6a2, Mt1, Mir138-2, Slc12a3, Cdh11, Nae1, Rrad, ENSMUSG00000110686, Gm45752, Has3, Terf2, Mir7075, Nob1, Calb2, Ddx19a, Rfwd3, ENSMUSG00000110494, Osgin1,
Taf1c, Mthfsd, Jph3, Gm45353, Mvd, Ankrd11, 2810013P06Rik, Rpl13, ENSMUSG00000064450, Sult5a1, Drc4, 4732419C18Rik, Gm45866, Slc35f3, Gm26759, Pgr, Mrpl4, Gm26592, Eepd1, Igsf9b, Adamts8, Tmem45b, Gm31408, Gm3756, Gm32171,
Gm47775, Gm48736, Grik4, Upk2, Gm47232, Gm47964, Tagln, Zpr1, ENSMUSG00000110864, Gm47141, Gm22659, Cldn25, Zw10, ENSMUSG00000105991, Tmprss5, Elmod1, Cimap1c, Cyp1a1, I730028E13Rik, Gm2553, Gm47350, Kbtbd13, Myo1e, Gm38111, Scg3,
Ooep, Gm37307, Elovl4, Cep162, Minar1, Gm37477, Chst2, Paqr9, 4930422M22Rik, Inhca, Mrpl3, Gpr62, Dock3, ENSMUSG00000092963, Mon1a, Gm7628, Camp, Prss50, Rp31-ps19, Trank1, ENSMUSG00000052724, ENSMUSG00000098161, Dlec1, Ulk4, ENSMUSG00000110863,
Vipr1, Tcaim, Fyco1, Tfe3, Slc35a2, Gata1, Rpgr, Bcor, Fundc1, Nkrf, Upf3b, Zbtb33, Xiap, Stag2, Gm37564, Smarca1, Ocrl, Slc25a14, Arhgap36, Firre, Hs6st2, Mospd1, Smim10l2a, Gm2155, Map7d3,
Rbmx, Fgf13, F8a, Irak1, Mir718, Mir5132, Vbp1, Mageb16, Tmem47, Eif2s3x, Maged1, Eda2r, ENSMUSG00000073051, Foxo4, Gm14860, Uprt, Rps6ka6, Rpl36a, Tceal8, Fam199x, Rbm41, ENSMUSG00000081928, Kdm5c, Mbtps2, Reps2,
Gm15227, Ofd1, Trappc2, Rrs1, Prdm14, Terf1, Rdh10, Mir30a, B3gat2, Gm9443, Gm38173, Plekhb2, Ankrd39, Cracdl, Gm5099, Il1rl1, Ecrg4, Gulp1, Casp8, Capstert, Mpp4, Nop58, Gm37531, Ica1l, ENSMUSG00000103215,
Gm20342, ENSMUSG00000100437, Tmem169, Pecr, Gm37503, Gm37931, ENSMUSG00000099204, Gm28294, Epha4, Rnf228, Farsb, Mrpl44, Fam124b, 2310015K22Rik, Gm47791, 2810459M11Rik, Psmd1, Gm15373, Drc11, 4930434B07Rik, Scly, Kif1a, Cntnap5b, Tnfrsf11a, Tsn,
Nifk, C1ql2, Gpr39, ENSMUSG00000102055, ENSMUSG00000099959, Avpr1b, Nfasc, Gm28040, Golt1a, Kiss1, Gm1627, ENSMUSG00000097988, Elf3, ENSMUSG00000102474, Gpr25, ENSMUSG00000102277, Gm28501, Colgalt2, Ncf2, Rgs8, C230024C17Rik, Gm28512, Tnfsf4, Prrc2c, ENSMUSG00000102363,
Gm7626, ENSMUSG00000088246, Lrrc52, Atf6, Gm10522, Tomm40l, Ndufs2, Cadm3, Spta1, Fmn2, Rgs7, Exo1, Coq8a, Stum, ENSMUSG00000085563, Slc30a10, Gm2061, 5033404E19Rik, Spata17, Gpatch2, Gm23153, ENSMUSG00000106474, Hsd11b1, Ipcef1, Gm48728,
ENSMUSG00000098635, Fuca2, Hivep2, C330004P14Rik, Pex7, Moxd1, Enpp3, Marcks, ENSMUSG00000111877, Nr2e1, Scml4, Mir1929, Popdc1, Slc35f1, Gm47970, ENSMUSG00000093573, Prf1, Ccar1, Dna2, Atoh7, ENSMUSG00000112267, Gm48023, Gm16222, Slx9, Rrp1,
Polrmt, Fstl3, Palm, Onecut3, Rexo1, ENSMUSG00000053603, Tbxa2r, Tektip1, Zfp873, Zfp938, Tdg, Gm47170, Appl2, Syn3, Washc3, Rmst, Cfap54, Gm48427, Btg1, LOC118567817, Alx1, Gm36283, Nav3, ENSMUSG00000112246, Trhde,
Gm47899, Gm15910, Tbc1d30, Gm47972, Gli1, ENSMUSG00000086499, Sdr9c7, Rbms2, Dgka, Tmem198b, Gm25494, Tmt1b, Sfi1, Eif4enif1, Gm25142, ENSMUSG00000118486, Aebp1, ENSMUSG00000084231, Ramp3, Vwc2, Vstm2a, Sec61g, Plek, Cnrip1, 8430419K02Rik,
Wdpcp, Mdh1, Commd1, Commd1b, Dema1, ENSMUSG00000055010, Gm12065, Ppp4r3b, ENSMUSG00000086725, ENSMUSG00000083990, Tlx3, Gm12116, Gm12147, Ccnjl, Gm12153, Grm6, Nhp2, Sar1b, Jade2, Skp1, Carinh, Pdlim4, Acsl6, Gpx3, Gm12247,
Gemin5, Cfap144, Gm12258, Zfp39, ENSMUSG00000086063, 1700007J10Rik, ENSMUSG00000086536, Slc47a1, Mfap4, ENSMUSG00000085748, Shisa6, Pirt, Gm12303, Alox12b, Tmem88, Acap1, Slc16a11, Cxcl16, Zmynd15, 9230020A06Rik, Wscd1, Aspa, ENSMUSG00000093164, Mir6926, ENSMUSG00000085088,
Tmigd1, Foxn1, Nos2, Rhot1, ENSMUSG00000084996, ENSMUSG00000064856, Rasl10b, Hnf1b, Mir5110, Gdpd1, Ppm1e, ENSMUSG00000098943, ENSMUSG00000105025, ENSMUSG00000088184, Gm11489, 4930556N13Rik, B230206L02Rik, Gm11573, Arl5c, Grb7, Zpbp2, Gjd3, Krtap1-5, Krt14, Krt16,
Fkbp10, Psme3, Aarsd1, Dhx8, ENSMUSG00000087339, 2410004I01Rik, Spata32, ENSMUSG00000081965, Marchf10, E030025P04Rik, Kcnj2, Grin2c, Otop2, Myo15b, Gm11739, Cygb, ENSMUSG00000088529, Mir6516, Tmc8, Eif4a3, Aatk, Gcgr, ENSMUSG00000084983, Myadml2, Myadml2os,
Cenpx, Lrrc45, Cybc1, Zfp750, Wdcp, 5033421B08Rik, Gm47391, Vsnl1, Ddx1, Kcnf1, ENSMUSG00000113246, Gm49330, 2410018L13Rik, Gm48046, Slc26a4, Bcap29, Efcab10, Atxn7l1os2, ENSMUSG00000095590, Nkx2-9, Fancm, Gm47870, 5830428M24Rik, Gm48695, Psma3,
Six6, Six4, Ppp1r36, Pigh, Arg2, Rad51b, Dcaf5, Erh, Slc39a9, Slc8a3, Gm29361, Dnal1, Gm5436, Ylpm1, Gm47817, Adck1, Gm5655, ENSMUSG00000086689, Gm48015, Kcnk13, Gpr68, Slc24a4, Gm16339, Unc79, Degs2,
ENSMUSG00000093173, Dlk1, ENSMUSG00000093218, Mir300, Mir376a, Mir376b, Gm34667, Gm19605, ENSMUSG00000091498, Gm48405, Lbhd2, ENSMUSG00000097081, Gm48248, Mta1, Dnah11, ENSMUSG00000065348, Calm5, ENSMUSG00000113241, Edaradd, Nid1, Elmo1, H3c10, H2bc22, H2ac22, ENSMUSG00000106281,
H4c18, ENSMUSG00000106440, Mir1983, Pom121l2, H2bc12, H2ac12, ENSMUSG00000104608, H2bc8, H2ac8, ENSMUSG00000104771, ENSMUSG00000105924, Sox4, Exoc2, ENSMUSG00000056257, Serpinb1c, ENSMUSG00000114665, Gm9979, Cd83, ENSMUSG00000113492, ENSMUSG00000088203, Rbm24, ENSMUSG00000095214, Gm26651, Drd1, Fam193b,
Tmed9, Spata31d1b, Spata31d1d, ENSMUSG00000076246, Zfp935, Platr25, ENSMUSG00000096098, Gm5141, Gm49230, ENSMUSG00000110393, Gm28557, Zfp58, Gm47467, Gm46430, Gm3926, Vcan, Thbs4, Otp, Zbed3, Enc1, Gm37425, Gtf2h2, Gm47533, Gm29341, Gm17160,
ENSMUSG00000114307, Gm38397, Actbl2, Setd9-ps, ENSMUSG00000085204, Mcidas, Pelo, Gm10734, Isl1, 4833420G17Rik, Nim1k, ENSMUSG00000114369, ENSMUSG00000091563, ENSMUSG00000089785, Fezf2, Lrrc3b, B230110C06Rik, Gm48163, ENSMUSG00000114548, ENSMUSG00000114288, Hesx1, ENSMUSG00000097002, Cacna1d, Nt5dc2, Sema3g,
ENSMUSG00000115311, 1700024G13Rik, ENSMUSG00000097794, Slc18a3, Arhgap22, Grid1, Gm17173, Psmc6, Bmp4, ENSMUSG00000115410, Gm15562, Atg14, 4930572G02Rik, Parp2, Rpph1, Trav13-1, Traj29, Traj28, Oxa1l, Efs, Gm23596, Psme1, Tnfrsf19, ENSMUSG00000115627, Arl11,
Neil2, Fam167a, Gm41177, Pbk, Clu, Ebf2, Kctd4, Cnmd, Gm49218, ENSMUSG00000115548, Gm49033, Uggt2, Gm16835, ENSMUSG00000084476, Pcca, Gm8174, ENSMUSG00000115441, Ctnnd2, Laptm4b, Rpl30, ENSMUSG00000115685, Gm49097, Cthrc1, Gm49254, Zfpm2,
Gm23343, Aard, Washc5, Nsmce2, Gm2682, Ccn4, Kcnk9, Gm22106, Adgrb1, 4933427E11Rik, Gm9568, Mapk15, Gpt, Apol6, Gm49410, Cyth4, Mfng, ENSMUSG00000116287, Gm10863, Gtpbp1, Gm49512, Cyp2d22, Gm29019, Efcab6, Cimap1b,
Cntn1, ENSMUSG00000116190, Adamts20, ENSMUSG00000092978, Vdr, Or11m3, Rnd1, Drc2, Gm49458, Aqp5, Asic1, Cela1, Krt86, Soat2, Gm9918, Mir196a-2, Hoxc4, Gm10830, ENSMUSG00000101356, Gm15835, Nagpa, Pmm2, Tmem186, Atf7ip2, Snai2,
Prkdc, Mcm4, Rimbp3, Slc7a4, ENSMUSG00000087556, Tbx1, Gp1bb, Map6d1, Parl, Camk2n2, Gm16863, Dgkg, AU015336, Gm20040, ENSMUSG00000084581, Sema5b, Ccdc191, Qtrt2, Dppa2, Gm25723, Cep97, E330011O21Rik, Mir155hg, Cyyr1, Hemk2,
Rwdd2b, Cfap298, ENSMUSG00000116607, Olig1, Kcne2, Smim11, Setd4, Mx1, Gm4829, 4930517M08Rik, Ccr6, Airn, Pnldc1, ENSMUSG00000116940, Gm6712, Gm50433, Zfp995, Cldn9, Prss41, Tpsg1, Sstr5, Jmjd8, Prr35, D630044L22Rik, Pgap6,
Gm20468, Ggnbp1, Bak1, Clps, Fgd2, Tbc1d22b, Tmem217, Gm28052, Gm50242, Gm50138, Rrp1b, Akap8l, Cyp4f16, Ndufa7, Rps28, Rgl2, H2-K2, H2-Pa, Cfb, Vars1, Vwa7, H2-Q7, ENSMUSG00000086867, Gm20508, ENSMUSG00000092368,
2410017I17Rik, H2-T7, Or11a4, H2-M3, Ptchd4, ENSMUSG00000117217, Gm9104, Gm49805, Crip3, Ttbk1, Cul9, Gm45330, Ebi3, Stap2, Plin4, A230051N06Rik, Efna5, Tmem200c, Gm38593, Gm41611, Spdyaos, Gm49923, Ehd3, ENSMUSG00000117415, Gemin6,
Rpl21-ps7, Gm49967, Prepl, Camkmt, Six3, ENSMUSG00000098828, ENSMUSG00000099317, Gm1976, Gm20939, Gm50065, ENSMUSG00000117519, Fzd8, Greb1l, Mib1, Gprasp3, Gm29199, E430002N23Rik, Dsg1b, Klhl14, Nol4, Dtna, ENSMUSG00000114088, Gm50392, Epb41l4aos, Gm23639,
Gm6052, Fam53c, Prob1, Dnajc18, Sting1, ENSMUSG00000118358, Hars1, Hars2, Pcdhb17, Pcdhgc3, Pcdhgc4, ENSMUSG00000099111, ENSMUSG00000099157, ENSMUSG00000085289, ENSMUSG00000118117, Spink6, ENSMUSG00000118002, Prdm6, Gm26972, Onecut2, Gm50256, Ska1, Mbd1, Mir6358, St8sia5,
ENSMUSG00000073532, Sall3, Gm27239, Gm48683, Pold4, ENSMUSG00000117718, Mrpl11, Malat1, ENSMUSG00000098974, Slc25a45, Batf2, Men1, Nudt22, Trpt1, ENSMUSG00000118126, Dmrt3, Dmrt2, 2610016A17Rik, Ermp1, Ifit2, Ifit1bl1, Htr7, ENSMUSG00000087783, Noc3l, Cyp2c52-ps,
Entpd1, Zfp518a, Mir8092, Pik3ap1, Slit1, ENSMUSG00000117728, ENSMUSG00000117823, Trim8, Ina, Calhm3, Mir6407, ENSMUSG00000097636, Gm32441, Emx2, Emx2os, Nanos1, ENSMUSG00000080820, Dhtkd1, Prkcq, Il15ra, St8sia6, A930004D18Rik, Gm13344, ENSMUSG00000065644, Gm13362,
Slc34a3, Entpd2, Surf2, Surf1, Rexo4, Adamts13, Gbgt1, Barhl1, Gm13402, Miga2, 1700001O22Rik, ENSMUSG00000085491, ENSMUSG00000085224, Lamc3, Uck1, Pip5kl1, ENSMUSG00000075405, Snora65, Ptgs1, Gm13556, Nek6, Gm13504, ENSMUSG00000098367, ENSMUSG00000099117, ENSMUSG00000084938,
4930555B11Rik, Gm13551, Gm13580, Fign, ENSMUSG00000087702, Galnt3, Spc25, Gad1os, Hat1, Rapgef4, Sp3, Gm28309, Hoxd3, Haglr, ENSMUSG00000081801, Ambra1, ENSMUSG00000083951, Pex16, Syt13, 4631405J19Rik, ENSMUSG00000075020, Pamr1, Gm13869, A930006I01Rik, 4930527A07Rik,
Nop10, Arhgap11a, Gjd2, Gjd2os, Gm28183, 4930412B13Rik, Srp14, Pla2g4f, Trp53bp1, Gm22953, Wdr76, Galk2, Blvra, Zfp661, 5330413P13Rik, Gm36967, ENSMUSG00000085640, ENSMUSG00000085071, Pcsk2, Crnkl1, Cfap61, Nkx2-4, Nanp, Psmf1, Fam110a,
Id1, Cox4i2, 2310005A03Rik, Gm15557, Lbp, Snhg17, Rims4, Eppin, Snai1, Gm11475, Gm14321, Kcng1, 4930470P17Rik, ENSMUSG00000085158, Gata5, Nkain4, Gm14341, Gm23592, Zfp704, Ect2, 1700125G22Rik, Ghsr, ENSMUSG00000106584, ENSMUSG00000098254, Dcun1d1,
ENSMUSG00000085655, Zfp267, Gm11548, Smim43, Ndufc1, Gm38200, Setd7, Trpc4, Smad9, Gm43555, ENSMUSG00000064904, Gmps, Rarres1, Ift80, Ppid, Tmem144, Glrb, ENSMUSG00000056023, Gucy1b1, Npy2r, Lrat, Dchs2, Tlr2, Gm37855, Glmp,
Rab25, Scamp3, Dcst1, Pbxip1, Gm55835, Gm16048, Crct1, Them5, Celf3, Rfx5, Psmd4, Gm128, Ensa, ENSMUSG00000106383, Ecm1, Rprd2, Mtmr11, Gm22027, H2ac19, ENSMUSG00000106587, ENSMUSG00000064796, Terc, Phgdh, Gm43120, Spag17,
Gm42938, Bcas2, Phtf1, Phtf1os, Kcnd3, Lamtor5, Gm5279, Gstm3, Cfap276, Elapor1, ENSMUSG00000105509, Gm43285, Ndst3, Elovl6, Gm35986, Egf, Dkk2, Mir1895, ENSMUSG00000097911, ENSMUSG00000104530, ENSMUSG00000097031, ENSMUSG00000105676, Tspan5, Gtf2b, St6galnac3,
Lhx8, Gm43527, Lrrc7, Penk, ENSMUSG00000085996, ENSMUSG00000085027, Gm11839, ENSMUSG00000080359, Nbn, Ttpa, Usp45, Dctn3, Pigo, Cimip2b, ENSMUSG00000102880, Grhpr, ENSMUSG00000088892, Gm22055, Aldh1b1, Xpa, Foxe1, Gabbr2, Nr4a3, Mexis, Gm12511,
Gm22300, ENSMUSG00000086139, Akna, Whrn, Pappa, ENSMUSG00000110373, Rraga, Gm12602, Ift74, Tek, Cyp2j6, Ror1, Pde4b, Gm12731, Tmem61, Ttc22, Yipf1, Lrp8, Lrp8os3, Elavl4, Gm12830, Pdzk1ip1, Mknk1, 2610528J11Rik, Guca2a,
ENSMUSG00000084757, Gm40244, 2610028E06Rik, Csmd2, Hpca, Mir8119, Kpna6, Laptm5, ENSMUSG00000080597, Xkr8, ENSMUSG00000087911, Runx3, Gm12982, ENSMUSG00000085833, Gm13010, Rap1gapos, Alpl, Fam43b, Nbl1, Gm52956, ENSMUSG00000087943, ENSMUSG00000092909, 4930515B02Rik, 4930455G09Rik, Gm13039,
Dhrs3, ENSMUSG00000073716, Gm13135, Zfp984, Disp3, Dffa, ENSMUSG00000086949, Errfi1, 1700045H11Rik, Gm23405, Prdm16os, Mmp23, Ints11, Cptp, Ube2j2, Gm16008, Abcb4, 4921504A21Rik, ENSMUSG00000105987, Atg9b, 4930584F24Rik, Garem2, 3110082J24Rik, Cenpa, Gm9924,
Trim54, Ppp2r2cos, Fgfbp1, Slit2, ENSMUSG00000106808, 5830416I19Rik, 9130230L23Rik, Gm26725, Gm42737, Gm42466, Gabra4, Gm42572, Ociad2, Gm19060, Gm43057, Adamts3, Cxcl5, Parm1, Mir6415, Gm11111, Gm17978, ENSMUSG00000104684, Gm26519, Gm35315, Gm15788,
Pgam5, Ccdc121rt2, Lhfpl7, Oasl2, Pop5, Rplp0, Gcn1, ENSMUSG00000086945, ENSMUSG00000086047, Nos1, Tbx3os1, Lhx5, Lhx5as1, Gm43579, Oas3, Gm43069, Oas1c, Oas1b, Oas1a, Rph3a, Mapkapk5, Adam1a, Gm42878, Fam216a, Gpn3,
Gm22965, Gm10064, Hpd, Gm43661, Arl6ip4, Gm42839, Piwil1, ENSMUSG00000105483, ENSMUSG00000094372, Dtx2, ENSMUSG00000088188, Gm38082, Sp110-ps2, Mir25, Mir106b, Mir93, Nxpe5, Gm38232, ENSMUSG00000097559, Spdye4b, Rbak, Zdhhc4, Gm43397, Grid2ip, Tmem130,
Gm24105, ENSMUSG00000105790, Gm15997, Kl, Rfc3, ENSMUSG00000106734, Samd9l, Vps50, Col1a2, Casd1, ENSMUSG00000098525, Grm8, ENSMUSG00000043340, Gm42547, Flnc, Strip2, Rncr4, Klhdc10, 1700012C14Rik, Gm13833, Gm37728, ENSMUSG00000087613, Cyren, 1700025N23Rik, Kdm7a,
Gm49041, Dennd2a, Tmem178b, Gstk1, Epha1, Ccdc126, Gsdme, C530044C16Rik, Gm44109, Mir148a, Gm6559, ENSMUSG00000108236, Hoxaas2, Gm15050, ENSMUSG00000086427, ENSMUSG00000098717, ENSMUSG00000099270, Chn2, Adcyap1r1, Ndnf, Tacstd2, Ggcx, Suclg1, Gcfc2, B230319C09Rik,
ENSMUSG00000098848, Gm44415, ENSMUSG00000107780, Cfap100, Slc25a26, Tafa4, Gm23234, Srgap3, Gm44081, ENSMUSG00000108215, Setd5, Gt(ROSA)26Sor, Jagn1, Gm43912, Depp1, Bms1, Lrtm2, A2m, Apobec1, C1s1, Plekhg6, Ntf3, Magohb, Gm44958, Bcl2l14,
Borcs5, Gsg1, Arhgdib, Gm23272, Dennd5b, ENSMUSG00000107985, Gm15929, ENSMUSG00000077965, Shisa7, Isoc2a, Zfp418, Zik1, Kptn, Rsph6a, Gpr4, Gm44698, ENSMUSG00000108854, Gm45167, Nkpd1, Rpl7a-ps8, Zfp61, Tescl, Zfp428, ENSMUSG00000097215, Gm44970,
Hnrnpul1, Coq8b, Shkbp1, Eid2b, 1700028B04Rik, Map4k1, Eif3k, E130208F15Rik, Arhgap33os, Pmis2, Sbsn, Gm44806, ENSMUSG00000087914, Vstm2b, A230077H06Rik, 2310002F09Rik, Gm36864, Syt3, ENSMUSG00000108322, Gm44646, Mybpc2, Kcnc3, ENSMUSG00000109491, 2310016G11Rik, Rpl13a,
Kcna7, Nucb1, Hsd17b14, Rasip1, Mamstr, Ca11, ENSMUSG00000109962, LOC102637012, Gas2, Siglech, Gabrg3, Gm9962, Gm44722, Gm44946, Nr2f2, Gm29295, Gm30075, ENSMUSG00000059146, ENSMUSG00000089453, Rlbp1, Mir9-3hg, Ap3s2, ENSMUSG00000097699, ENSMUSG00000109194, Sh3gl3,
Gm45089, Gm22934, ENSMUSG00000085080, Cemip, ENSMUSG00000065227, Gm15416, Ndufc2, Tpbgl, Ucp3, Coa4, Mir3102, Gm45070, Gm45548, Rrm1, Gm45399, ENSMUSG00000082154, Rbmxl2, Snora3, Ascl3, Dkk3, Cyp2r1, Insc, Xylt1, Gm26147, Scnn1b,
Eif3c, Sgf29, 2510046G10Rik, Coro1a, Gm44855, Bckdk, Mir3103, Adam12, Gm45397, Gm45785, Prr33, Tspan32, Fgf4, Mrgprf, Timm44, Ccl25, Gm32540, 9530052E02Rik, Irs2, Gm45592, ENSMUSG00000047935, Gm45560, ENSMUSG00000092656, Erich1, ENSMUSG00000074461,
Kbtbd11, Golga7, Gm45412, Gm45646, Gm45371, ENSMUSG00000097262, Adrb3, ENSMUSG00000110015, B430010I23Rik, Gm45576, Hand2, ENSMUSG00000109697, Tll1, Marchf1, ENSMUSG00000111594, ENSMUSG00000110052, Pde4c, B3gnt3, Zfp709, Zfp882, Zfp617, Cherp, ENSMUSG00000079011, Gm45574, Gm8077,
Zswim4, Get3, Snx20, Capns2, Exoc3l, Tsnaxip1, Ranbp10, Psmb10, Esrp2, 1810019D21Rik, Pdf, Pkd1l3, Ldhd, Tmem231, Adamts18, ENSMUSG00000110470, Slc38a8, Irf8, Gm27030, Fanca, Zfp1006, 4930433N12Rik, Gm31138, Cwf19l2, ENSMUSG00000092896,
1700019J19Rik, ENSMUSG00000111330, Piwil4, Zfp317, S1pr5, Gm48303, Swsap1, Zfp872, B3gat1, Ntm, Gm47716, Fli1, Ddx25, Arhgef12, Gm20444, Rnf26, Gm26737, Gm49380, ENSMUSG00000060380, Sidt2, Gm5617, Rbm7, Tex12, Exph5, Slc35f2,
Chrna3, Tspan3, Hmg20a, Peak1, Cspg4, Imp3, ENSMUSG00000074284, Gm18996, ENSMUSG00000097604, Insyn1, ENSMUSG00000111180, Tle3, Anp32a, Itga11, Pdcd7, Ca12, BC050972, ENSMUSG00000059237, Prtg, Rsl24d1, Gm27210, Klhl31, Dppa5a, LOC118567730, ENSMUSG00000087052,
ENSMUSG00000091147, Lca5, Rasgrf1, ENSMUSG00000101281, Gm28924, Mrps22, Prr23a3, ENSMUSG00000111258, Slc35g2, Ephb1, ENSMUSG00000099491, Rad54l2, Tmem115, Zmynd10, Gm38150, Slc38a3, 1700102P08Rik, ENSMUSG00000025646, Gm18101, Clec3b, ENSMUSG00000110834, Wdr45, Gm45208, Pim2, Eras,
Ebp, Srpx, Gm14493, Gm14636, Chst7, Klhl13, Gm14523, Snora69, ENSMUSG00000086173, Mir351, Mir503hg, Fhl1, Pdzd4, Arhgap4, Dmd, Fam90a1b, Apoo, Spin4, Efnb1, Pja1, Pdzd11, Kif4, Nono, Cited1, Phka1,
ENSMUSG00000098262, Pbdc1, Pcdh19, Nxf2, Tceal9, Capn6, ENSMUSG00000105967, Vcf2, Gm15138, ENSMUSG00000083379, Ptchd1, Gm15201, Fancb, Mospd2, Gemin8, Npbwr1, Alkal1, Gm19026, Adhfe1, Prex2, Trpa1, 4930444P10Rik, Rpl7, Mcm3, Gm20587
